# GATA3 (GATA binding protein 3)

Organism: Homo sapiens
Source: ChEA3 tissue library, prostate
Content: genes co-expressed with the factor in samples of this tissue

Co-expressed genes (300):
DUOXA1, WFDC2, KRT13, GABRE, SLC25A28, GPX2, ZNF750, FOXQ1, KRT23, GRB7, DUOX1, ZBTB7C, B4GALNT3, IER5, FGFR2, BMP2, SLC2A1, RAPGEFL1, TACSTD2, TRPV4, HSPD1P18, KRT17P1, SCGB1A1, APOL1, TMPRSS4,
KRT15, KRT4, DTX4, AMN, DEFB1, ELF3, NR1D1, AKR1C2, TRIM29, NECTIN4, FOXI2, SDCBP2, GARIN4, MYZAP, PIK3IP1, VGLL1, HGF, B3GNT8, INPP1, KLF5, PDLIM4, KRT17P2, MAP3K8, LAYN, MVP,
LRRC8A, STOM, RBMY1B, RASSF5, GRHL3, RPS27P29, DUOX2, FA2H, EPHX3, A4GALT, HCG4B, KCND1, SERPINB1, VILL, GGT6, AKR1C1, HAPLN3, ZFP36L1, EPS8L1, PRSS22, VWA5B2, GRHL1, SUSD2, ABI1, TRAF3IP2,
HLA-G, RARG, SMAD3, RHCG, ARRDC2, CD40, LOXL4, AC015688.3, FOXN1, CDK18, CLDN4, NTN4, GABRR2, ADM, BATF2, TRIP10, IFFO2, HCAR3, PTPRH, AC011513.3, CLCA4, NCCRP1, HCG4P11, TNFAIP2, MUC4,
BATF, SMIM5, NYNRIN, RP11-314N13.10, PSTPIP2, TPSP2, ADGRB1, TJP2, TENT5A, KRT16P3, TFAP2A, ZNF503, CYP4F12, ETS2, TRIM31, MOB3B, CXCL16, TGM5, PLEKHG6, MUC20, OVOL1, PIM1, DUOXA2, HABP2, HLA-E,
RIPK4, YPEL3, MPZL2, CEACAM5, ADCY8, ALS2CL, SPINK1, SOX7, NDRG2, CAPN14, LYPD3, DHRS3, CX3CL1, SGPP2, SLC20A2, GALNT5, PADI1, MYH14, HES1, CLDN1, PLXNA2, CAPN8, SMURF1, ST6GALNAC2, CPN1,
HS3ST6, GADD45A, PLBD1, GNA15, RNF39, PPP1R13L, LGALS3, MUC20P1, GDPD3, CD82, STAT5A, GABRB1, CASP1, TTC9, PHYHIP, B3GNT3, LMO2, CDKN1C, LPCAT4, AC069513.1, ZNF219, IRF2, SLC14A1, PPP1R15A, ARRDC4,
FLRT3, PLAAT2, DEDD2, ARHGAP23, IFNGR2, EYA2, PON1, SPRY2, STING1, DUSP5, TJP3, CCDC146, CDH22, TPCN1, KLK10, PPL, ADGRF4, GLUL, GCOM1, RNASE7, PGLYRP3, CYP2AB1P, CXCL17, TMBIM1, FAM110C,
DHRS9, HOXD13, LCN1P1, KLF4, EVX2, ALB, IL15RA, CASP1P2, CRYBG2, PLD2, CSRP2, PHLDA3, SULT2B1, NAV2, RGCC, MUC13, ECM1, GJB4, TMEM51, SSH3, MSLN, EVA1C, ADAM8, CLU, UBD,
CEACAM6, TRIM8, SERPINB3, HCG4P8, SEMA3B, KRT19P1, MACC1, TMEM43, GBP2, AC234582.2, SCGB3A1, PHF1, SLC4A11, AKIRIN2, SRPX2, ASS1, CEACAM1, AFAP1L2, NDRG4, TRIP6, GSTP1, HOXD10, KRTAP3-1, GPRC5A, SCNN1A,
CD59, BICD1P1, RHOV, ASTL, STAT6, ATP2B4, TNFRSF21, TEAD3, AQP3, SNX9, KLHL14, IRAK2, GPR87, DAPP1, VWA5A, TDRD9, PRSS21, PAK6, MXD1, FGFR3, VSIG2, MYO5B, PAX2, PLAAT4, INSYN1,
LIMA1, ANO6, CDKN2B, CGN, PLEKHA4, FAS, CYP24A1, CPXM1, PSMB10, COL4A6, VEGFD, PCDHGC3, GABRP, SMCO2, FEM1AP1, HSPB8, BHLHE40, ASB9, CPA6, PRKD2, HOXB8, SLC16A5, TCIRG1, PAX8, APOBEC3A
